Organism: Rattus norvegicus
Source: Alliance of Genome Resources disease annotations
Evidence codes: IEA electronic annotation

Associated genes (1):
- Taf4 (TATA-box binding protein associated factor 4): implicated via orthology, IEA based on TAF4 (Hsa)

Disease: autosomal dominant intellectual developmental disorder 73
An autosomal dominant intellectual developmental disorder characterized by impaired intellectual development that ranges from mild to severe, speech delay, behavioral abnormalities, and nonspecific dysmorphic facial features that has material basis in heterozygous mutation in the TAF4 gene on chromosome 20q13.
Identifier: DOID:0061046
Synonyms: MRD73; T4ND; TAF4-RELATED DISORDERS; TAF4-related NDD; TAF4-related neurodevelopmental disorder
Parent terms: is a autosomal dominant intellectual developmental disorder
